Relations of Homo sapiens CHM in MSigDB transcription factor motif sets, through Pathway Commons

CHM has its expression controlled by BPTF; GABPA; GABPB2; MAF; MAZ; PDX1; SREBF1; YY1.